spermatogenic failure 22
Xenopus laevis, Alliance of Genome Resources disease annotations

A spermatogenic failure that is characterized by autosomal recessive inheritance of spermatocyte maturation arrest resulting in azoospermia that has material basis in mutation in the MEIOB gene on chromosome 16p13.

Identifier: DOID:0070177
Synonyms: SPGF22
Parent terms: is a autosomal recessive disease; is a spermatogenic failure; is a azoospermia
Evidence codes: IEA electronic annotation

Associated genes (1):
- meiob.L (meiosis specific with OB domains L homeolog): implicated via orthology, IEA based on MEIOB (Hsa)
